histone H2A acetyltransferase activity
Arabidopsis thaliana, Gene Ontology annotations

Catalysis of the reaction: acetyl-CoA + histone H2A L-lysine = CoA + histone H2A N6-acetyl-L-lysine.

Identifier: GO:0043998
Synonyms: H2A histone acetylase activity; H2A histone acetyltransferase activity; H2A histone lysine N-acetyltransferase activity
Parent terms: is a histone acetyltransferase activity
Aspect: molecular function
Evidence codes: IBA biological aspect of ancestor; IEA electronic annotation

Genes annotated directly (1):
- AT1G18335 (Acyl-CoA N-acyltransferases (NAT) superfamily protein): enables, IEA; IBA
